fenretinide
Homo sapiens, Harmonizome dataset GeneRIF Biological Term Annotations

Set type: biological term
Association: gene-biological term associations from literature-supported statements describing functions of genes
Measurement: association by literature curation

Genes (10):
- TNFRSF10B (TNF receptor superfamily member 10b)
- TP53 (tumor protein p53)
- SCD (stearoyl-CoA desaturase)
- CCND1 (cyclin D1)
- NFE2L2 (NFE2 like bZIP transcription factor 2)
- PMAIP1 (phorbol-12-myristate-13-acetate-induced protein 1)
- HSF1 (heat shock transcription factor 1)
- ATF4 (activating transcription factor 4)
- CYP19A1 (cytochrome P450 family 19 subfamily A member 1)
- DDIT3 (DNA damage inducible transcript 3)
